peroxynitrite isomerase activity
Mus musculus, Gene Ontology annotations

Catalysis of the reaction: peroxynitrite = nitrate.

Identifier: GO:0062213
Parent terms: is a isomerase activity
Aspect: molecular function
Evidence codes: IEA electronic annotation; ISO sequence orthology; ISS sequence or structural similarity

Genes annotated directly (1):
- Thap4 (THAP domain containing 4): enables, ISS; IEA; ISO
